Disease: coronary artery disease
Species: Drosophila melanogaster
Database: Alliance of Genome Resources disease annotations
Description: An artery disease that is characterized by plaque building up along the inner walls of the arteries of the heart resulting in a narrowing of the arteries and a reduced blood supply to the cardiac muscles.
Identifier: DOID:3393
Synonyms: coronary arteriosclerosis; Coronary Artery Diseases; CORONARY ARTERY DISORDER; Coronary Atherosclerosis; Ischemic Heart Disease; myocardial ischemia
Parent terms: is a artery disease; is a arteriosclerosis; is a Coronary Disease
Child terms with annotated genes: coronary stenosis (12); myocardial infarction (254); intermediate coronary syndrome (31)
Evidence codes: IEA electronic annotation

Associated genes (132):
- Acat2 (Acetyl-CoA acetyltransferase 2): implicated via orthology, IEA based on ACAT2 (Hsa)
- Ace (Acetylcholine esterase): implicated via orthology, IEA based on BCHE (Hsa)
- Acer (Angiotensin-converting enzyme-related): implicated via orthology, IEA based on ACE (Hsa)
- AMPdeam (AMP deaminase): implicated via orthology, IEA based on AMPD1 (Hsa)
- Ance (Angiotensin converting enzyme): implicated via orthology, IEA based on ACE (Hsa)
- Ance-2 (Ance-2): implicated via orthology, IEA based on ACE (Hsa)
- Ance-3 (Ance-3): implicated via orthology, IEA based on ACE (Hsa)
- Ance-4 (Ance-4): implicated via orthology, IEA based on ACE (Hsa)
- Ance-5 (Ance-5): implicated via orthology, IEA based on ACE (Hsa)
- aph-1 (anterior pharynx defective 1): implicated via orthology, IEA based on APH1B (Hsa)
- Argp (Arginine phosphatase): implicated via orthology, IEA based on ACP1 (Hsa)
- bmm (brummer): implicated via orthology, IEA based on PNPLA3 (Hsa)
- bt (bent): marker via orthology, IEA based on TTN (Hsa)
- Cbs (Cystathionine beta-synthase): implicated via orthology, IEA based on CBS (Hsa)
- CG10116 (uncharacterized protein): implicated via orthology, IEA based on LIPC (Hsa); IEA based on LIPC (Hsa), LIPG (Hsa), LPL (Hsa)
- CG10163 (uncharacterized protein): implicated via orthology, IEA based on LIPC (Hsa); IEA based on LIPC (Hsa), LIPG (Hsa), LPL (Hsa)
- CG11241 (uncharacterized protein): implicated via orthology, IEA based on AGXT2 (Hsa)
- CG13282 (uncharacterized protein): implicated via orthology, IEA based on LIPC (Hsa); IEA based on LIPC (Hsa), LIPG (Hsa), LPL (Hsa)
- CG14297 (uncharacterized protein): implicated via orthology, IEA based on ACP1 (Hsa)
- CG1764 (uncharacterized protein): implicated via orthology, IEA based on DDAH1 (Hsa)
- CG18258 (uncharacterized protein): implicated via orthology, IEA based on LIPC (Hsa); IEA based on LIPC (Hsa), LIPG (Hsa), LPL (Hsa)
- CG18641 (uncharacterized protein): implicated via orthology, IEA based on LIPC (Hsa); IEA based on LIPC (Hsa), LIPG (Hsa), LPL (Hsa)
- CG32264 (uncharacterized protein): implicated via orthology, IEA based on PHACTR1 (Hsa)
- CG34355 (uncharacterized protein): marker via orthology, IEA based on THBD (Hsa)
- CG34448 (uncharacterized protein): implicated via orthology, IEA based on LIPC (Hsa); IEA based on LIPC (Hsa), LIPG (Hsa), LPL (Hsa)
- CG5162 (uncharacterized protein): implicated via orthology, IEA based on LIPC (Hsa), LIPG (Hsa), LPL (Hsa); IEA based on LIPC (Hsa)
- CG5665 (uncharacterized protein): implicated via orthology, IEA based on LIPC (Hsa); IEA based on LIPC (Hsa), LIPG (Hsa), LPL (Hsa)
- CG6431 (uncharacterized protein): implicated via orthology, IEA based on LIPC (Hsa); IEA based on LIPC (Hsa), LIPG (Hsa), LPL (Hsa)
- CG6788 (uncharacterized protein): implicated via orthology, IEA based on FGB (Hsa)
- CG7560 (uncharacterized protein): implicated via orthology, IEA based on MTHFR (Hsa)
- CG7882 (uncharacterized protein): marker via orthology, IEA based on SLC2A4 (Hsa)
- CG8112 (uncharacterized protein): implicated via orthology, IEA based on SOAT2 (Hsa)
- CG9593 (uncharacterized protein): implicated via orthology, IEA based on FGB (Hsa)
- CG9701 (uncharacterized protein): implicated via orthology, IEA based on KL (Hsa)
- chico (chico): implicated via orthology, IEA based on IRS1 (Hsa)
- Cht10 (Chitinase 10): marker via orthology, IEA based on CHI3L1 (Hsa)
- Cht7 (Chitinase 7): marker via orthology, IEA based on CHI3L1 (Hsa)
- Cht9 (Chitinase 9): marker via orthology, IEA based on CHI3L1 (Hsa)
- Cubn (Cubilin): implicated via orthology, IEA based on CUBN (Hsa)
- Cubn2 (Cubilin 2): implicated via orthology, IEA based on CUBN (Hsa)
- Cyp18a1 (Cytochrome P450 18a1): implicated via orthology, IEA based on CYP2R1 (Hsa)
- dob (doppelganger von brummer): implicated via orthology, IEA based on PNPLA3 (Hsa)
- E(spl)m3-HLH (Enhancer of split m3, helix-loop-helix): marker via orthology, IEA based on HES6 (Hsa)
- E(spl)m5-HLH (Enhancer of split m5, helix-loop-helix): marker via orthology, IEA based on HES6 (Hsa)
- EcR (Ecdysone receptor): marker via orthology, IEA based on NR1H3 (Hsa)
- eg (eagle): implicated via orthology, IEA based on ESR1 (Hsa)
- fw (furrowed): implicated via orthology, IEA based on SELE (Hsa)
- Gpxl (Glutathione peroxidase-like): marker via orthology, IEA based on GPX1 (Hsa), GPX3 (Hsa) | implicated via orthology, IEA based on GPX1 (Hsa)
- GstT1 (Glutathione S transferase T1): implicated via orthology, IEA based on GSTT1 (Hsa)
- GstT2 (Glutathione S transferase T2): implicated via orthology, IEA based on GSTT1 (Hsa)
- GstT3 (Glutathione S transferase T3): implicated via orthology, IEA based on GSTT1 (Hsa)
- GstT4 (Glutathione S transferase T4): implicated via orthology, IEA based on GSTT1 (Hsa)
- Hex-A (Hexokinase A): implicated via orthology, IEA based on GCK (Hsa)
- Hex-C (Hexokinase C): implicated via orthology, IEA based on GCK (Hsa)
- Hex-t1 (Hexokinase testis 1): implicated via orthology, IEA based on GCK (Hsa)
- Hex-t2 (Hexokinase testis 2): implicated via orthology, IEA based on GCK (Hsa)
- HLH54F (HLH54F): implicated via orthology, IEA based on TCF21 (Hsa)
- Hmgcr (HMG Coenzyme A reductase): implicated via orthology, IEA based on HMGCR (Hsa)
- HnRNP-K (Heterogeneous nuclear ribonucleoprotein K): implicated via orthology, IEA based on HNRNPK (Hsa)
- Ho (Heme oxygenase): implicated via orthology, IEA based on HMOX1 (Hsa)
- Hr3 (Hormone receptor 3): marker via orthology, IEA based on RORA (Hsa)
- Hr96 (Hormone receptor-like in 96): implicated via orthology, IEA based on VDR (Hsa)
- Hsp60A (Heat shock protein 60A): implicated via orthology, IEA based on HSPD1 (Hsa)
- Hsp60B (Heat shock protein 60B): implicated via orthology, IEA based on HSPD1 (Hsa)
- Hsp60C (Heat shock protein 60C): implicated via orthology, IEA based on HSPD1 (Hsa)
- Hsp60D (Heat shock protein 60D): implicated via orthology, IEA based on HSPD1 (Hsa)
- Idgf1 (Imaginal disc growth factor 1): marker via orthology, IEA based on CHI3L1 (Hsa)
- Idgf2 (Imaginal disc growth factor 2): marker via orthology, IEA based on CHI3L1 (Hsa)
- Idgf3 (Imaginal disc growth factor 3): marker via orthology, IEA based on CHI3L1 (Hsa)
- Idgf4 (Imaginal disc growth factor 4): marker via orthology, IEA based on CHI3L1 (Hsa)
- Idgf5 (Imaginal disc growth factor 5): marker via orthology, IEA based on CHI3L1 (Hsa)
- Idgf6 (Imaginal disc growth factor 6): marker via orthology, IEA based on CHI3L1 (Hsa)
- Irk1 (Inwardly rectifying potassium channel 1): implicated via orthology, IEA based on Kcnj8 (Mmu)
- ItgaPS4 (Integrin alphaPS4 subunit): implicated via orthology, IEA based on ITGA2 (Hsa)
- knk (knickkopf): marker via orthology, IEA based on THBD (Hsa)
- Lar (Leukocyte-antigen-related-like): implicated via orthology, IEA based on PTPRD (Hsa)
- LpR1 (Lipophorin receptor 1): implicated via orthology, IEA based on LRP8 (Hsa); IEA based on LDLR (Hsa), LRP8 (Hsa)
- LpR2 (Lipophorin receptor 2): implicated via orthology, IEA based on LRP8 (Hsa); IEA based on LDLR (Hsa), LRP8 (Hsa)
- Mondo (mondo): implicated via orthology, IEA based on MLXIPL (Hsa)
- mus201 (mutagen-sensitive 201): marker via orthology, IEA based on ERCC5 (Hsa)
- nec (necrotic): marker via orthology, IEA based on SERPINA1 (Hsa)
- Nep3 (Neprilysin 3): implicated via orthology, IEA based on ECE1 (Hsa)
- Nepl12 (Neprilysin-like 12): implicated via orthology, IEA based on ECE1 (Hsa)
- Nepl14 (Neprilysin-like 14): implicated via orthology, IEA based on ECE1 (Hsa)
- Nepl5 (Neprilysin-like 5): implicated via orthology, IEA based on ECE1 (Hsa)
- Nepl7 (Neprilysin-like 7): implicated via orthology, IEA based on ECE1 (Hsa)
- Nos (Nitric oxide synthase): marker via orthology, IEA based on NOS2 (Hsa) | implicated via orthology, IEA based on NOS3 (Hsa); IEA based on NOS2 (Hsa), NOS3 (Hsa); IEA based on NOS2 (Hsa)
- Octbeta1R (Octopamine beta1 receptor): implicated via orthology, IEA based on ADRB3 (Hsa)
- Octbeta2R (Octopamine beta2 receptor): implicated via orthology, IEA based on ADRB3 (Hsa)
- Octbeta3R (Octopamine beta3 receptor): implicated via orthology, IEA based on ADRB3 (Hsa)
- Ogg1 (8-oxoguanine DNA glycosylase): implicated via orthology, IEA based on OGG1 (Hsa)
- p53 (p53): implicated via orthology, IEA based on TP53 (Hsa)
- primo-1 (primo-1): implicated via orthology, IEA based on ACP1 (Hsa)
- primo-2 (primo-2): implicated via orthology, IEA based on ACP1 (Hsa)
- Ptp61F (Protein tyrosine phosphatase 61F): implicated via orthology, IEA based on PTPN1 (Hsa)
- raskol (raskol): implicated via orthology, IEA based on DAB2IP (Hsa)
- rgn (regeneration): implicated via orthology, IEA based on OLR1 (Hsa)
- rho-7 (rhomboid-7): implicated via orthology, IEA based on PARL (Hsa)
- scb (scab): implicated via orthology, IEA based on ITGA2 (Hsa)
- shg (shotgun): marker via orthology, IEA based on CDH5 (Hsa)
- Sod1 (Superoxide dismutase 1): marker via orthology, IEA based on SOD1 (Hsa)
- Sod3 (Superoxide dismutase 3): marker via orthology, IEA based on SOD1 (Hsa)
- spn-B (spindle B): implicated via orthology, IEA based on XRCC3 (Hsa)
- Spn27A (Serpin 27A): marker via orthology, IEA based on SERPINA1 (Hsa), SERPINF2 (Hsa)
- Spn28B (Serpin 28B): marker via orthology, IEA based on SERPINA1 (Hsa)
- Spn28Da (Serpin 28Da): marker via orthology, IEA based on SERPINA1 (Hsa)
- Spn28Db (Serpin 28Db): marker via orthology, IEA based on SERPINA1 (Hsa)
- Spn28Dc (Serpin 28Dc): implicated via orthology, IEA based on SERPINE1 (Hsa) | marker via orthology, IEA based on SERPINA1 (Hsa)
- Spn28F (Serpin 28F): marker via orthology, IEA based on SERPINA1 (Hsa)
- Spn31A (Serpin 31A): marker via orthology, IEA based on SERPINA1 (Hsa)
- Spn38F (Serpin 38F): marker via orthology, IEA based on SERPINA1 (Hsa)
- Spn42Dd (Serpin 42Dd): marker via orthology, IEA based on SERPINA1 (Hsa)
- Spn43Aa (Serpin 43Aa): marker via orthology, IEA based on SERPINA1 (Hsa)
- Spn47C (Serpin 47C): marker via orthology, IEA based on SERPINA1 (Hsa)
- Spn53F (Serpin 53F): marker via orthology, IEA based on SERPINA1 (Hsa)
- Spn55B (Serpin 55B): marker via orthology, IEA based on SERPINA1 (Hsa)
- Spn88Ea (Serpin 88Ea): marker via orthology, IEA based on SERPINA1 (Hsa)
- Spn88Eb (Serpin 88Eb): marker via orthology, IEA based on SERPINA1 (Hsa)
- SREBP (Sterol regulatory element binding protein): marker via orthology, IEA based on SREBF1 (Hsa); IEA based on SREBF1 (Hsa), SREBF2 (Hsa) | implicated via orthology, IEA based on SREBF1 (Hsa)
- sut1 (sugar transporter 1): marker via orthology, IEA based on SLC2A4 (Hsa)
- sut2 (sugar transporter 2): marker via orthology, IEA based on SLC2A4 (Hsa)
- sut3 (sugar transporter 3): marker via orthology, IEA based on SLC2A4 (Hsa)
- Tak1 (TGF-beta activated kinase 1): marker via orthology, IEA based on MAP3K7 (Hsa)
- Takl1 (Tak1-like 1): marker via orthology, IEA based on MAP3K7 (Hsa)
- Tehao (tehao): implicated via orthology, IEA based on TLR4 (Hsa)
- Tl (Toll): implicated via orthology, IEA based on TLR4 (Hsa)
- tld (tolloid): implicated via orthology, IEA based on TLL1 (Hsa)
- tok (tolkin): implicated via orthology, IEA based on TLL1 (Hsa)
- trio (trio): implicated via orthology, IEA based on KALRN (Hsa)
- wupA (wings up A): marker via orthology, IEA based on TNNI3 (Hsa)
- Xpd (Xeroderma pigmentosum D): implicated via orthology, IEA based on ERCC2 (Hsa)
- XRCC1 (XRCC1): implicated via orthology, IEA based on XRCC1 (Hsa)

Further genes annotated to more specific terms (180):
Acsx2, Actbeta, AIMP1, Ak1, Akt, Aldh, amon, AnxB10, AnxB11, AnxB9, arr, Ask1, AstC-R2, Atg6, Atg7, ATPsynC, ATPsyndelta, babo, bi, BNIP3, bsk, btn, cact, CaMKII, Cat,
CatB, Ccn, CG10226, CG10298, CG10748, CG10749, CG13473, CG13748, CG13950, CG14740, CG1640, CG17139, CG17140, CG18858, CG31183, CG31661, CG31683, CG31832, CG31926, CG31928, CG31954, CG3226, CG4025, CG6180, CG7140,
CG8299, CG8507, CkIIalpha, CkIIbeta, cnc, Col4a1, CtsB, CycA, Cyp303a1, Cyp305a1, dap, daw, Dcp-1, Decay, Det, Dg, dhd, Drice, dsh, Dsp1, Egfr, Eph, fabp, Fas2, Fatp2,
Fatp3, Fis1, fz, fzo, Gclc, Gclm, Gel, gskt, Hasp, hh, hop, Hph, hts, if, InR, Irk2, kay, kdn, key, Lamp1, LRP1, Marf, Mdh2, Mdr49, Mdr50,
Mdr65, Med, Mef2, mew, mfas, Mhc, Mmp2, mnb, mt:CoII, mt:ND2, mTor, Myc, mys, nan, ND-SGDH, nmo, Octalpha2R, Oda, Opa1, org-1, Ork1, Pde11, PKD, Plc21C, ple,
pnr, porin, Porin2, Prosalpha1, Prosalpha1R, Pten, Pu, Pvr, qua, rad50, ref(2)P, Rho1, RhoGAP92B, Ric, rl, Rrp1, RyR, S6k, Sdc, SdhB, SdhBL, SF2, sgg, sima, Sirt1,
sl, Smox, Snmp1, Snmp2, Sod2, sona, SPARC, Spn42Dc, spo, spok, srl, sro, stg1, stl, Tes, Tg, Trx2, Trxr1, Trxr2, TrxT, Try29F, tsr, tup, up, Utx,
vkg, vn, yps, zfh1, Zw
